Transcription factor: LTF (lactotransferrin)
Species: Homo sapiens
Database: ChEA3, GTEx co-expression library
Content: the 300 genes whose expression follows the factor's most closely across GTEx samples

Co-expressed genes (300):
LCN2, CEACAM8, BPI, EPX, PRG2, PRG3, CAMP, RNASE3, AZU1, PGLYRP1, PRSS57, TARM1, RAB44, CEBPE, OR6N1, PROM1, PRTN3, MMP7, FDCSP, SH2D2A, CLC, DEFA4, MPO, SPNS3, CD5,
SLA2, ELANE, KIR3DX1, CTSG, CD7, CCL28, DEFA8P, DEFA1B, NKG7, PADI4, GTPBP1, GZMB, H1-3, SYTL3, GZMM, KLRB1, CTSW, DNTT, CD247, MS4A3, XCL2, CD3E, CD6, GFI1, CD96,
FCN1, RUNX3, KIR3DL2, NFKBID, HCST, PCED1B-AS1, CD40LG, TIGIT, XCL1, FASLG, CD8B, CD101, TBX21, HBA1, PYHIN1, PLAUR, ARL4C, KIR2DL3, HBD, WFDC2, HSH2D, FCRL6, ICOS, TSPAN32, PRF1,
ZAP70, GZMH, RHCE, H2AC20, ELF5, KLRK1, IL2RB, DEFB1, ZBP1, CYTIP, RNASE2, SAMD3, KIR2DL1, NCR3, IL12RB1, KCNA3, SH2D1A, ARAP1-AS2, VSTM1, GFI1B, CD8A, PRAM1, SERPINB10, SHISAL2A, CD3D,
H3C13, UBASH3A, HBA2, SLFN13, MUC7, ASTL, CMTM7, LY9, H2BC18, H1-4, TRIM10, CD160, KIR3DL1, SIRPG, IL2RG, DOK2, ZNF394, LCK, GATA1, CCR4, KLRC4, FMNL1, FCAR, ANXA2R, HCAR3,
KLRG1, CRACR2A, PLEKHS1, HCAR2, TAGAP, RRN3P2, EOMES, DEFT1P, HAVCR2, NCR1, DENND1C, GZMK, KLRD1, OSM, FUT4, CARD19, LCP2, LIM2, ITK, TGFB1, LAIR2, FOXP3, ATG2A, ODAM, CD244,
FBXW4P1, SPTA1, SIGLEC17P, CD300E, CEACAM21, PTPN7, TSPO2, ZNF80, RHOF, EPB42, SLPI, RHD, AKNA, CD2, CARD11, ITGAL, HBB, TNFRSF1B, NINJ1, FXYD5, ABCA13, TMIGD2, KIR2DL4, TXK, GNLY,
RASAL3, S1PR5, ASCC2, TCN1, LINC01644, LINC00402, OR2W3, LINC02481, GRAP2, IFIT1B, H1-5, CEACAM3, AOAH, MMP8, HLA-B, CSN3, LSP1, MFSD2B, PRSS33, KLRF1, BORCS5, FLT3LG, KRT7, ISG20, ABI3,
TRAT1, CRTC2, FUT2, GZMA, CLK3, RELT, PDCD1, PTPRJ, ASCL3, ZNF552, SLFN12L, CLEC5A, RUNX1, SH2D1B, PACS1, GLYATL2, RETN, LYZ, KLRC3, ITGB2-AS1, TLE3, CD300LB, CD3G, INPP5D, H3C4,
GNGT2, CD28, KCNN4, CXCR4, DENND2D, C11orf21, RAC2, PHF12, C5AR1, TCF7, FKBP8, SEPTIN1, CORO7, RNF166, KLRC1, LINC00570, SIPA1, SNORD35B, STX5, RUBCNL, CR1L, HBM, PLAAT4, LINC00299, LAG3,
DHX34, SCML4, KIR2DS4, CYBB, GPR108, SLC2A3, CNOT6L, BTN1A1, RNASEK, MYO1G, DEF6, NUTM2B-AS1, PATL2, CD37, STK10, MATN1-AS1, TBC1D10C, H2BC20P, TRIM58, CCR5, HYAL3, PILRA, HPS1, LINC02273, NMUR1,
ARHGAP45, H2AC18, DEFA3, CD300A, ZNF831, WIPF1, TSEN54, CSN1S1, ARMH1, CSN2, TREM1, LALBA, SLC4A1, CCDC22, LAX1, R3HDM4, SKAP1, TNFSF8, CD200R1, TSPOAP1-AS1, CACNA1C-AS2, OR6K3, BIK, CHPT1, PLEK
